# PMC11328887-iovs-65-10-24_s001.xlsx-SRF-independent_Variable_SRF

Organism: Homo sapiens
Source: Harmonizome dataset Rummagene Transcription Factor Associations 2026
Set type: transcription factor
Association: gene-transcription factor associations from automated text-mining of biomedical literature
Measurement: association by text-mining

Genes (60):
- OLFM2 (olfactomedin 2)
- FN1 (fibronectin 1)
- FGA (fibrinogen alpha chain)
- CAPG (capping actin protein, gelsolin like)
- RAB1A (RAB1A, member RAS oncogene family)
- PAPLN (papilin, proteoglycan like sulfated glycoprotein)
- GPX3 (glutathione peroxidase 3)
- APLP1 (amyloid beta precursor like protein 1)
- ATIC (5-aminoimidazole-4-carboxamide ribonucleotide formyltransferase/IMP cyclohydrolase)
- ITM2B (integral membrane protein 2B)
- KNG1 (kininogen 1)
- PKM (pyruvate kinase M1/2)
- WIF1 (Wnt inhibitory factor 1)
- PRSS1 (serine protease 1)
- GSN (gelsolin)
- BLVRB (biliverdin reductase B)
- EPDR1 (ependymin related 1)
- SEMA3F (semaphorin 3F)
- EFEMP2 (EGF-like fibulin extracellular matrix protein 2)
- FGG (fibrinogen gamma chain)
- F12 (coagulation factor XII)
- SEZ6L (seizure related 6 homolog like)
- SDC1 (syndecan 1)
- APOA4 (apolipoprotein A4)
- PFN1 (profilin 1)
- YIPF3 (Yip1 domain family member 3)
- UBE2N (ubiquitin conjugating enzyme E2 N)
- YWHAE (tyrosine 3-monooxygenase/tryptophan 5-monooxygenase activation protein epsilon)
- A1BG (alpha-1-B glycoprotein)
- TALDO1 (transaldolase 1)
- CPQ (carboxypeptidase Q)
- CLSTN3 (calsyntenin 3)
- F5 (coagulation factor V)
- ARHGDIA (Rho GDP dissociation inhibitor alpha)
- ACTB (actin beta)
- HSPA13 (heat shock protein family A (Hsp70) member 13)
- SCUBE1 (signal peptide, CUB domain and EGF like domain containing 1)
- COLEC12 (collectin subfamily member 12)
- MFAP2 (microfibril associated protein 2)
- GRXCR2 (glutaredoxin and cysteine rich domain containing 2)
- SKP1 (S-phase kinase associated protein 1)
- PTGDS (prostaglandin D2 synthase)
- CST3 (cystatin C)
- EPB41 (erythrocyte membrane protein band 4.1)
- LAMC1 (laminin subunit gamma 1)
- SYNCRIP (synaptotagmin binding cytoplasmic RNA interacting protein)
- FSTL5 (follistatin like 5)
- VTN (vitronectin)
- PGAM1 (phosphoglycerate mutase 1)
- LYPD2 (LY6/PLAUR domain containing 2)
- PZP (PZP alpha-2-macroglobulin like)
- PGLYRP2 (peptidoglycan recognition protein 2)
- CLU (clusterin)
- DAG1 (dystroglycan 1)
- ASPH (aspartate beta-hydroxylase)
- F13B (coagulation factor XIII B chain)
- RELN (reelin)
- NCAM2 (neural cell adhesion molecule 2)
- AEBP1 (AE binding protein 1)
- GM2A (ganglioside GM2 activator)

Study: PMC11328887
